Stereotypy
Homo sapiens, Enrichr library GeDiPNet 2023

Set type: genes associated with a disease
Resource: http://gedipnet.bicnirrh.res.in/

Genes (10):
MECP2, KIF15, AFF2, CDKL5, AFG2A, GRIN2A, LARP7, IQSEC2, DYRK1A, RAI1
